Pou2f1 (POU domain, class 2, transcription factor 1) (part 1 of 3)
Mus musculus, TFLink, small- and large-scale evidence

Targets (7699):
1110004F10Rik, 1500011B03Rik, 1700064H15Rik, 1810010H24Rik, 1810024B03Rik, 1810062G17Rik, 2210016L21Rik, 2310009B15Rik, 2310022A10Rik, 2310033P09Rik, 2310057M21Rik, 2410002F23Rik, 2510039O18Rik, 2610021A01Rik, 2610318N02Rik, 2700049A03Rik, 2810021J22Rik, 2810408A11Rik, 3110001I22Rik, 3110070M22Rik, 4833439L19Rik, 4930469K13Rik, 4930503L19Rik, 4930519G04Rik, 4930519P11Rik,
4930524J08Rik, 4930550C14Rik, 4930558K02Rik, 4933406P04Rik, 4933424G06Rik, 4933430I17Rik, 6430548M08Rik, 6430550D23Rik, 6820408C15Rik, 9430015G10Rik, 9430097D07Rik, 9530068E07Rik, A430033K04Rik, A730061H03Rik, A830005F24Rik, A930003A15Rik, AA474408, Aaas, Aacs, Aagab, Aak1, Aamdc, Aamp, Aar2, Aars2,
Aarsd1, Aasdh, Aasdhppt, Aatf, Aatk, Abca17, Abca2, Abca3, Abcb10, Abcb1a, Abcb1b, Abcb6, Abcb7, Abcb9, Abcc1, Abcc10, Abcc5, Abcc6, Abcd1, Abcd4, Abce1, Abcf1, Abcf2, Abcf3, Abcg1,
Abhd10, Abhd11, Abhd12, Abhd13, Abhd14a, Abhd14b, Abhd16a, Abhd17a, Abhd17b, Abhd17c, Abhd18, Abhd2, Abhd4, Abhd5, Abhd6, Abhd8, Abi1, Abi3, Abitram, Abl1, Abl2, Ablim2, Abraxas1, Abraxas2, Abt1,
Abtb1, Abtb2, Abtb3, Acaa1a, Acaa2, Acaca, Acacb, Acad10, Acad12, Acad9, Acadsb, Acadvl, Acap1, Acap2, Acap3, Acat1, Acat2, Acbd3, Acbd4, Acbd5, Acbd6, Acd, Ache, Acin1, Acly,
Aco2, Acot13, Acot4, Acot7, Acot8, Acot9, Acox1, Acox3, Acp1, Acp2, Acp6, Acsl1, Acsl3, Acss2, Actb, Actg1, Actl6a, Actn3, Actn4, Actr10, Actr1b, Actr2, Actr3, Actr3b, Actr5,
Actr6, Acvr1b, Acy1, Acyp1, Adam10, Adam11, Adam15, Adam17, Adam9, Adamts10, Adamts17, Adamts6, Adap1, Adar, Adarb1, Adat1, Adat3, Adck1, Adck5, Add1, Add3, Adgrg1, Adh5, Adi1, Adipor1,
Adipor2, Adk, Adnp, Adnp2, Ado, Adora2a, Adpgk, Adprh, Adprs, Adrb2, Adrm1, Adsl, Adss2, Aebp2, Aen, Afap1, Aff1, Aff4, Afg1l, Afg2a, Afg3l1, Afg3l2, Afmid, Aftph, Aga,
Agap3, Agbl3, Agfg1, Agfg2, Agl, Ago1, Ago3, Agpat1, Agpat3, Agpat4, Agpat5, Agps, Agrn, Agtpbp1, Ahctf1, Ahcy, Ahcyl1, Ahcyl2, Ahdc1, Ahi1, Ahnak, Ahsa1, Aida, Aifm1, Aig1,
Aim2, Aimp1, Aip, Airim, Ajm1, Ak2, Ak6, Ak9, Akap1, Akap10, Akap13, Akap8, Akap8l, Akip1, Akirin1, Akirin2, Akr1a1, Akr1b1, Akr1b10, Akt1s1, Akt2, Akt3, Aktip, Alas1, Alcam,
Aldh16a1, Aldh3a1, Aldh6a1, Aldh7a1, Aldh9a1, Aldoa, Aldoc, Alg1, Alg10, Alg11, Alg12, Alg14, Alg2, Alg3, Alg5, Alg6, Alg8, Alg9, Alkbh1, Alkbh2, Alkbh3, Alkbh4, Alkbh5, Alkbh6, Alkbh7,
Alkbh8, Aloxe3, Als2, Als2cl, Alyref, Alyref2, Ambra1, Amd1, Amdhd2, Amigo3, Ammecr1l, Amn1, Ampd2, Amz1, Amz2, Anapc1, Anapc10, Anapc11, Anapc13, Anapc15, Anapc16, Anapc2, Anapc4, Anapc5, Anapc7,
Angel1, Angel2, Angptl4, Ankfy1, Ankhd1, Ankib1, Ankle1, Ankle2, Ankmy2, Ankra2, Ankrd12, Ankrd13a, Ankrd13c, Ankrd16, Ankrd17, Ankrd22, Ankrd24, Ankrd28, Ankrd35, Ankrd37, Ankrd39, Ankrd40, Ankrd42, Ankrd44, Ankrd46,
Ankrd50, Ankrd54, Ankrd55, Ankrd9, Anks3, Ankzf1, Anln, Ano6, Ano8, Anp32a, Anp32b, Anp32e, Anxa5, Anxa6, Ap1ar, Ap1b1, Ap1g1, Ap1g2, Ap1m1, Ap1s1, Ap1s2, Ap1s3, Ap2a1, Ap2a2, Ap2b1,
Ap2m1, Ap2s1, Ap3b1, Ap3d1, Ap3m1, Ap3m2, Ap3s1, Ap4b1, Ap4e1, Ap4m1, Ap5b1, Ap5m1, Ap5s1, Ap5z1, Apaf1, Apba2, Apba3, Apbb2, Apbb3, Apeh, Apex1, Aph1b, Aph1c, Api5, Aplf,
Aplp2, Apmap, Apobec3, Appl1, Aprt, Aptx, Aqp9, Aqr, Araf, Arap1, Arb2a, Arc, Arel1, Arf1, Arf2, Arf3, Arf4, Arf5, Arf6, Arfgap1, Arfgap2, Arfgef1, Arfgef2, Arfgef3, Arfip1,
Arfip2, Arfrp1, Arg1, Arglu1, Arhgap1, Arhgap11a, Arhgap12, Arhgap15, Arhgap17, Arhgap19, Arhgap21, Arhgap25, Arhgap26, Arhgap29, Arhgap35, Arhgap39, Arhgap4, Arhgap45, Arhgdia, Arhgdib, Arhgef1, Arhgef10, Arhgef12, Arhgef19, Arhgef2,
Arhgef3, Arhgef40, Arhgef7, Arhgef9, Arid1a, Arid3a, Arid3b, Arid4a, Arid5a, Arih1, Ark2n, Arl14ep, Arl15, Arl16, Arl2, Arl2bp, Arl3, Arl4a, Arl4c, Arl5a, Arl5b, Arl6ip1, Arl6ip5, Arl6ip6, Arl8b,
Armc1, Armc6, Armc7, Armc8, Armc9, Armcx1, Armh3, Arnt, Arpc1a, Arpc2, Arpc3, Arpc4, Arpc5, Arpc5l, Arpp19, Arpp21, Arrb1, Arrb2, Arrdc1, Arrdc2, Arrdc3, Arrdc4, Arsa, Arsb, Arsk,
Arv1, Asah1, Asb1, Asb13, Asb15, Asb3, Asb6, Asb7, Asb8, Ascc1, Ascc2, Ascc3, Asf1a, Asic4, Asl, Asns, Asnsd1, Asph, Aspscr1, Asrgl1, Ass1, Aste1, Asxl1, Asxl2, Atad1,
Atad2, Atad2b, Atad3a, Atad5, Atat1, Ate1, Atf1, Atf2, Atf3, Atf5, Atf6, Atf6b, Atf7ip, Atg10, Atg101, Atg12, Atg13, Atg14, Atg16l1, Atg16l2, Atg2a, Atg2b, Atg3, Atg4a, Atg4b,
Atg4c, Atg4d, Atg5, Atg7, Atg9a, Atl1, Atl2, Atl3, Atm, Atmin, Atn1, Atosa, Atosb, Atox1, Atp10a, Atp10d, Atp11b, Atp11c, Atp13a2, Atp1b2, Atp1b3, Atp23, Atp2a3, Atp2b1, Atp4a,
Atp5f1a, Atp5f1b, Atp5f1c, Atp5f1d, Atp5f1e, Atp5if1, Atp5mc1, Atp5mc2, Atp5mc3, Atp5me, Atp5mf, Atp5mj, Atp5mk, Atp5pb, Atp5pd, Atp5pf, Atp5po, Atp6ap1, Atp6ap2, Atp6v0a1, Atp6v0a2, Atp6v0b, Atp6v0c, Atp6v0d1, Atp6v0d2,
Atp6v1a, Atp6v1b2, Atp6v1c1, Atp6v1d, Atp6v1e1, Atp6v1f, Atp6v1g2, Atp6v1h, Atp7a, Atp7b, Atp8b2, Atp8b3, Atp8b4, Atp8b5, Atp9b, Atpaf1, Atpaf2, Atr, Atraid, Atrip, Atrn, Atrnl1, Atrx, Atxn1l, Atxn2l,
Atxn3, Atxn7l1, Atxn7l2, Atxn7l3, Auh, Aunip, Aup1, Aurkaip1, Avpi1, AW146154, AW554918, Axin1, Azi2, Azin1, Azin2, B230217C12Rik, B230307C23Rik, B2m, B3galnt2, B3galt4, B3galt5, B3galt6, B3gat3, B3gnt2, B4galt1,
B4galt5, B4galt7, B4gat1, B9d1, B9d2, Babam1, Bacc1, Bach1, Bag1, Bag2, Bag4, Bag5, Bag6, Bahcc1, Bahd1, Baiap2, Bak1, Bambi, Banf1, Banp, Bap1, Bard1, Batf, Batf2, Baz1b,
Baz2b, Bbc3, Bbip1, Bbof1, Bbs10, Bbs12, Bbs4, Bbs5, Bbs9, Bbx, BC024978, BC025920, BC049762, Bcap31, Bcas2, Bcas3, Bcdin3d, Bckdha, Bckdk, Bcl10, Bcl11b, Bcl2, Bcl2a1d, Bcl2l1, Bcl2l11,
Bcl2l12, Bcl2l13, Bcl3, Bcl6, Bcl7c, Bclaf1, Bclaf3, Bcorl1, Bcr, Bcs1l, Bdh1, Bdkrb1, Bdp1, Becn1, Bend4, Bend6, Bet1, Bet1l, Bfar, Bfsp2, Bhlhb9, Bhlhe40, Bicd2, Bicdl1, Bin2,
Bin3, Birc2, Birc3, Birc5, Birc6, Bivm, Blcap, Blm, Bloc1s4, Bloc1s5, Bloc1s6, Bltp1, Bltp3a, Blvra, Bmal1, Bmf, Bmp2k, Bms1, Bmyc, Bnip1, Bnip3l, Bod1, Bod1l, Bola1, Bola2,
Bola3, Bop1, Bora, Borcs5, Borcs6, Borcs8, Bpgm, Bpifc, Bpnt1, Bpnt2, Bptf, Braf, Brap, Brat1, Brca1, Brca2, Brd1, Brd10, Brd2, Brd3, Brd4, Brd8, Brdt, Brf1, Brf2,
Bri3, Brip1, Brix1, Brk1, Brme1, Brms1, Brms1l, Brox, Brpf1, Brpf3, Brwd1, Brwd3, Bscl2, Bsdc1, Bsg, Btaf1, Btbd1, Btbd10, Btbd19, Btbd2, Btbd6, Btbd8, Btbd9, Btf3, Btf3l4,
Btg1, Btg2, Btg3, Btk, Btnl10, Btrc, Bub1b, Bub3, Bud13, Bud23, Bud31, Bysl, Bzw1, Bzw2, C1d, C1galt1, C1qbp, C1ql1, C2cd2l, C2cd3, C2cd5, C3ar1, C4b, C730034F03Rik, Ca11,
Ca7, Caap1, Cab39, Cab39l, Cabin1, Cables2, Cabyr, Cacfd1, Cacna1c, Cacna1s, Cacna2d2, Cacnb1, Cacnb3, Cactin, Cacul1, Cacybp, Cad, Cadm4, Cage1, Calcoco1, Calcrl, Calm1, Calm2, Calm3, Calr3,
Calu, Camk2d, Camkk1, Camkmt, Caml, Camsap1, Camta1, Cand1, Cant1, Canx, Cap1, Cap2, Capn10, Capn15, Capn5, Capn7, Capns1, Caprin1, Caprin2, Capza1, Capza2, Capzb, Card11, Card19, Card6,
Carf, Carm1, Carnmt1, Cars1, Cars2, Casc3, Cask, Casp2, Casp3, Casp8, Casp8ap2, Casp9, Castor1, Castor2, Casz1, Catsper2, Catspere2, Cbarp, Cbfa2t2, Cbfb, Cbl, Cbll1, Cbln3, Cbr1, Cbr4,
Cbx1, Cbx4, Cbx5, Cbx6, Cbx7, Cbx8, Cby1, Cc2d1a, Cc2d1b, Ccar1, Ccar2, Ccdc107, Ccdc112, Ccdc117, Ccdc12, Ccdc122, Ccdc124, Ccdc126, Ccdc127, Ccdc134, Ccdc136, Ccdc137, Ccdc138, Ccdc14, Ccdc146,
Ccdc148, Ccdc15, Ccdc150, Ccdc157, Ccdc163, Ccdc167, Ccdc17, Ccdc171, Ccdc174, Ccdc18, Ccdc181, Ccdc184, Ccdc186, Ccdc191, Ccdc22, Ccdc25, Ccdc28a, Ccdc28b, Ccdc30, Ccdc32, Ccdc34, Ccdc43, Ccdc47, Ccdc51, Ccdc57,
Ccdc59, Ccdc61, Ccdc62, Ccdc63, Ccdc71, Ccdc74a, Ccdc77, Ccdc85b, Ccdc85c, Ccdc86, Ccdc87, Ccdc88b, Ccdc88c, Ccdc9, Ccdc90b, Ccdc92, Ccdc93, Ccdc97, Cchcr1, Ccin, Ccl25, Ccl27a, Ccl4, Ccl9, Ccm2,
Ccna2, Ccnb1, Ccnc, Ccnd1, Ccnd2, Ccnd3, Ccndbp1, Ccne1, Ccnf, Ccng1, Ccng2, Ccnh, Ccni, Ccnk, Ccnl1, Ccnl2, Ccno, Ccnq, Ccnt1, Ccnt2, Ccny, Ccnyl1, Ccp110, Ccpg1, Ccr4,
Ccr7, Ccr8, Ccs, Ccsap, Ccser2, Cct2, Cct3, Cct4, Cct6b, Cct7, Cct8, Cd151, Cd164, Cd2, Cd244a, Cd274, Cd28, Cd2ap, Cd2bp2, Cd300lb, Cd33, Cd3g, Cd46, Cd5, Cd52,
Cd53, Cd68, Cd69, Cd74, Cd79a, Cd79b, Cd80, Cd83, Cdadc1, Cdan1, Cdc123, Cdc14a, Cdc16, Cdc20, Cdc20b, Cdc25a, Cdc26, Cdc27, Cdc34, Cdc37, Cdc37l1, Cdc40, Cdc42, Cdc42bpb, Cdc42se2,
Cdc45, Cdc50a, Cdc5l, Cdc6, Cdc7, Cdc73, Cdca2, Cdca3, Cdca4, Cdca5, Cdca7l, Cdca8, Cdcp2, Cdip1, Cdipt, Cdiptos, Cdk1, Cdk10, Cdk11b, Cdk12, Cdk13, Cdk16, Cdk17, Cdk19, Cdk20,
Cdk2ap2, Cdk5, Cdk5rap1, Cdk5rap2, Cdk5rap3, Cdk6, Cdk7, Cdk8, Cdk9, Cdkal1, Cdkl3, Cdkn1a, Cdkn1b, Cdkn1c, Cdkn2a, Cdkn2aip, Cdkn2d, Cdkn3, Cdon, Cdpf1, Cdr2, Cdt1, Cdv3, Cdx2, Cdyl2,
Cebpg, Cebpz, Cebpzos, Celf1, Celf5, Celf6, Cenatac, Cenpa, Cenpc1, Cenpe, Cenpf, Cenph, Cenpk, Cenpl, Cenpn, Cenpo, Cenpp, Cenps, Cenpt, Cenpu, Cenpw, Cenpx, Cep104, Cep112, Cep120,
Cep126, Cep128, Cep131, Cep152, Cep162, Cep164, Cep170, Cep192, Cep250, Cep290, Cep295, Cep295nl, Cep350, Cep41, Cep55, Cep57, Cep57l1, Cep63, Cep70, Cep72, Cep76, Cep83, Cep85, Cep89, Cep95,
Cep97, Cept1, Cers2, Cers5, Cert1, Cetn2, Cetn3, Cetn4, Cfap119, Cfap126, Cfap184, Cfap20, Cfap210, Cfap298, Cfap300, Cfap36, Cfap410, Cfap46, Cfap52, Cfap54, Cfap57, Cfap61, Cfap97, Cfap97d1, Cfdp1,
Cfl1, Cgas, Cggbp1, Cgn, Cgref1, Cgrrf1, Chac2, Chaf1a, Chaf1b, Chchd1, Chchd2, Chchd3, Chchd4, Chchd6, Chchd7, Chd1, Chd1l, Chd2, Chd4, Chd6, Chd7, Chd8, Chd9, Chek1, Chek2,
Cherp, Chfr, Chi3l1, Chka, Chkb, Chm, Chmp1a, Chmp4b, Chmp5, Chmp6, Chmp7, Chordc1, Chp1, Chpf, Chpf2, Chrac1, Chst10, Chst11, Chst12, Chst2, Chsy1, Chtf18, Chtf8, Churc1, Ciao1,
Ciao2a, Ciao3, Ciapin1, Ciart, Cib1, Cic, Cilk1, Cinp, Cipc, Cirbp, Cirsr, Cisd1, Cisd3, Cish, Cit, Cited1, Cited2, Ciz1, Ckap2l, Cklf, Cks1b, Cks2, Clasp1, Clasrp, Clba1,
Clcc1, Clcn2, Clcn3, Clcn5, Clcn6, Clcn7, Cldn10, Cldn12, Cldnd1, Clec12a, Clec16a, Clec2d, Clec4a2, Clec4e, Clhc1, Clic1, Clic4, Clic5, Clint1, Clk2, Clk3, Clk4, Cln3, Cln6, Cln8,
Clns1a, Clp1, Clpb, Clpp, Clptm1, Clptm1l, Clpx, Clstn2, Clta, Cltb, Cltc, Clu, Cluh, Clybl, Cmas, Cmc1, Cmc2, Cmip, Cmss1, Cmtr1, Cmtr2, Cnbp, Cndp2, Cnga3, Cnih1,
Cnih4, Cnksr3, Cnnm2, Cnnm3, Cnot1, Cnot10, Cnot11, Cnot12, Cnot2, Cnot4, Cnot6, Cnot6l, Cnot7, Cnot8, Cnot9, Cnppd1, Cnpy2, Cnpy3, Cnrip1, Cnst, Cntd1, Cntrl, Cntrob, Coa3, Coa4,
Coa5, Coa6, Coa7, Coa8, Cog1, Cog2, Cog3, Cog4, Cog5, Cog6, Cog7, Cog8, Coil, Col15a1, Colgalt1, Commd1, Commd1b, Commd4, Commd5, Commd8, Commd9, Comt, Comtd1, Cop1, Copa,
Cope, Copg1, Copg2, Coprs, Cops2, Cops4, Cops5, Cops6, Cops7a, Cops7b, Cops8, Cops9, Copz1, Coq2, Coq4, Coq5, Coq6, Coq8a, Coq8b, Coq9, Coro1a, Coro1b, Coro7, Cox10, Cox11,
Cox15, Cox16, Cox18, Cox19, Cox20, Cox4i1, Cox5a, Cox5b, Cox5b-ps, Cox6a1, Cox6b1, Cox6c, Cox7a1, Cox7a2, Cox7b, Cox7c, Cox8a, Cpa2, Cpap, Cpd, Cpeb2, Cpeb3, Cped1, Cplane1, Cplane2,
Cpm, Cpne1, Cpne3, Cpox, Cpsf1, Cpsf2, Cpsf3, Cpsf4, Cpsf6, Cpsf7, Cpt1a, Cpt2, Cptp, Cr1l, Cracr2a, Cradd, Cramp1, Crat, Crbn, Crcp, Creb1, Creb3, Creb3l1, Creb3l2, Crebl2,
Crebrf, Crebzf, Creg1, Creld2, Crem, Crip2, Cript, Crisp1, Crk, Crkl, Crlf2, Crlf3, Crls1, Crnkl1, Crocc, Crtc1, Crtc2, Crtc3, Cry1, Cryzl1, Cs, Csde1, Cse1l, Csf1, Csgalnact2,
Csk, Csn2, Csnk1a1, Csnk1d, Csnk1g1, Csnk1g2, Csnk1g3, Csnk2a1, Csnk2a2, Csnk2b, Cspp1, Csrnp2, Csrp1, Cst3, Cstb, Cstf2, Cstf2t, Cstf3, Ctbp1, Ctbs, Ctc1, Ctcf, Ctdnep1, Ctdp1, Ctdsp1,
Ctdspl2, Ctif, Ctla2a, Ctla2b, Ctnna3, Ctnnal1, Ctnnb1, Ctnnbip1, Ctnnbl1, Ctnnd1, Ctr9, Ctsc, Ctsd, Ctsl, Ctu1, Ctu2, Ctxn1, Ctxn2, Cuedc2, Cul2, Cul4a, Cul9, Cuta, Cutc, Cux1,
Cwc15, Cwc22, Cwc25, Cwf19l1, Cwf19l2, Cxcl10, Cxcr4, Cxxc1, Cxxc4, Cyb561a3, Cyb561d1, Cyb561d2, Cyb5a, Cyb5b, Cyb5d1, Cyb5d2, Cyb5r1, Cyb5r4, Cyb5rl, Cyba, Cyc1, Cyfip2, Cyhr1, Cyp17a1, Cyp1b1,
Cyp2u1, Cyp39a1, Cyp46a1, Cyp4v3, Cyp51, Cyren, Cyrib, Cysltr2, Cysrt1, Cyth1, Cyth2, Cyth4, Czib, D17H6S53E, D3Ertd751e, D8Ertd738e, Daam1, Dact3, Dad1, Dag1, Daglb, Dalrd3, Dap, Dapk3, Dars1,
Dars2, Daxx, Dazap1, Dazap2, Dbf4, Dbi, Dbil5, Dbnl, Dbp, Dbt, Dcaf1, Dcaf10, Dcaf11, Dcaf12, Dcaf13, Dcaf17, Dcaf4, Dcaf5, Dcaf6, Dcaf7, Dcaf8, Dcakd, Dcbld2, Dcdc2b, Dck,
Dclre1b, Dclre1c, Dcp1a, Dcp1b, Dcph1, Dcps, Dctn1, Dctn2, Dctn3, Dctn4, Dctn5, Dctn6, Dctpp1, Dcun1d2, Dcun1d3, Dcun1d4, Dda1, Ddb1, Ddc, Ddhd1, Ddhd2, Ddi2, Ddias, Ddit3, Ddost,
Ddr1, Ddrgk1, Ddt, Ddx10, Ddx17, Ddx19a, Ddx19b, Ddx20, Ddx21, Ddx23, Ddx24, Ddx25, Ddx27, Ddx39a, Ddx39b, Ddx3x, Ddx3y, Ddx41, Ddx42, Ddx46, Ddx47, Ddx49, Ddx50, Ddx51, Ddx52,
Ddx54, Ddx55, Ddx56, Ddx59, Ddx6, Deaf1, Decr1, Dedd, Dedd2, Def6, Defb30, Degs1, Dek, Dennd10, Dennd11, Dennd1a, Dennd2d, Dennd4a, Dennd4b, Dennd6a, Dennd6b, Denr, Depdc1b, Depdc5, Depp1,
Deptor, Derl1, Derl2, Derl3, Derpc, Des, Desi1, Desi2, Dexi, Dffa, Dffb, Dgat1, Dgat2, Dgcr2, Dgcr6, Dgcr8, Dgkd, Dgke, Dgkz, Dglucy, Dguok, Dhcr24, Dhcr7, Dhdds, Dhfr,
Dhodh, Dhps, Dhrs1, Dhrs11, Dhrs13, Dhrs7, Dhrs7b, Dhrs9, Dhx15, Dhx16, Dhx29, Dhx30, Dhx33, Dhx34, Dhx35, Dhx36, Dhx37, Dhx38, Dhx40, Dhx8, Dhx9, Diablo, Diaph1, Diaph2, Diaph3,
Dicer1, Dido1, Dimt1, Dip2a, Dip2c, Dipk1a, Dipk1b, Dipk2a, Dis3, Dis3l2, Disp1, Disp3, Dixdc1, Dkc1, Dld, Dlgap4, Dlgap5, Dll3, Dlst, Dlx1, Dmac1, Dmac2, Dmap1, Dmpk, Dmtf1,
Dmwd, Dmxl1, Dmxl2, Dnaaf1, Dnaaf10, Dnaaf19, Dnaaf4, Dnaaf5, Dnah17, Dnah6, Dnai1, Dnai3, Dnai4, Dnai7, Dnaja1, Dnaja2, Dnaja4, Dnajb1, Dnajb11, Dnajb12, Dnajb4, Dnajb5, Dnajb6, Dnajb9, Dnajc11,
Dnajc12, Dnajc13, Dnajc14, Dnajc15, Dnajc16, Dnajc17, Dnajc18, Dnajc19, Dnajc2, Dnajc24, Dnajc25, Dnajc28, Dnajc3, Dnajc30, Dnajc4, Dnajc5, Dnajc7, Dnajc8, Dnajc9, Dnal1, Dnal4, Dnali1, Dnase1l1, Dnase2a, Dnhd1,
Dnm1, Dnm1l, Dnm2, Dnmt1, Dnpep, Dnttip1, Dnttip2, Dock10, Dock11, Dock4, Dock6, Dock9, Dohh, Dok2, Dok4, Dolk, Donson, Dop1a, Dop1b, Dot1l, Dpcd, Dpf1, Dpf2, Dph1, Dph2,
Dph3, Dpm1, Dpm2, Dpm3, Dpp3, Dpp7, Dpp8, Dpp9, Dpy19l1, Dpy19l3, Dpy19l4, Dpy30, Dpysl2, Dr1, Dram2, Drap1, Drc10, Drc3, Drc4, Drg1, Drg2, Drosha, Dstyk, Dtd1, Dtd2,
Dtl, Dtwd1, Dtwd2, Dtx2, Dtx3l, Dtymk, Duox2, Duoxa2, Dus1l, Dus2, Dus4l, Dusp1, Dusp12, Dusp16, Dusp18, Dusp19, Dusp2, Dusp3, Dusp6, Dusp7, Dut, Dvl1, Dvl2, Dvl3, Dxo,
Dym, Dync1h1, Dync1i2, Dync2i1, Dync2li1, Dynll1, Dynll2, Dynlt1, Dynlt2b, Dynlt4, Dyrk1a, Dyrk1b, Dyrk3, Dzank1, E130208F15Rik, E2f1, E2f3, E2f4, E4f1, Eaf1, Eapp, Ears2, Ebag9, Ebna1bp2, Ebpl,
Ecd, Ece1, Ece2, Ech1, Echs1, Eci1, Ecm1, Ecsit, Ect2, Edc3, Edc4, Edem1, Edem2, Edem3, Edf1, Edrf1, Eed, Eef1a1, Eef1akmt1, Eef1akmt2, Eef1akmt3, Eef1akmt4, Eef1d, Eef1e1, Eef1g,
Eef2, Eef2k, Eef2kmt, Eefsec, Eeig1, Eeig2, Eepd1, Efcab11, Efcab14, Efcab7, Efhc1, Efhd2, Efl1, Efnb1, Efr3a, Eftud2, Egf, Egln2, Egr1, Egr2, Egr3, Egr4, Ehbp1, Ehd1, Ehd3,
Ehd4, Ehmt1, Ei24, Eid1, Eid2b, Eif1, Eif1a, Eif1ad, Eif2a, Eif2ak1, Eif2ak3, Eif2ak4, Eif2b1, Eif2b2, Eif2b3, Eif2b4, Eif2b5, Eif2d, Eif2s1, Eif2s2, Eif2s3x, Eif2s3y, Eif3a, Eif3c, Eif3d,
Eif3e, Eif3f, Eif3g, Eif3h, Eif3i, Eif3k, Eif3l, Eif4a1, Eif4a2, Eif4a3, Eif4b, Eif4e, Eif4e2, Eif4ebp1, Eif4ebp2, Eif4enif1, Eif4g1, Eif4g2, Eif4h, Eif5, Eif5a, Eif5a2, Eif5b, Eipr1, Elac1,
Elac2, Elavl1, Elf1, Elf4, Elk3, Elk4, Ell, Ell2, Elmo2, Elmod3, Eloa, Elob, Eloc, Elof1, Elovl5, Elovl7, Elp1, Elp3, Elp4, Elp5, Elp6, Emc1, Emc10, Emc2, Emc3,
Emc6, Emc7, Emc8, Emd, Eme1, Emg1, Emid1, Eml4, Eml6, Emp1, Emsy, Enc1, Endov, Engase, Enkd1, Enkur, Eno1, Enox2, Enpep, Enpp5, Ensa, Enthd1, Entpd1, Entpd5, Entpd6,
Entr1, Entrep3, Eny2, Ep400, Epas1, Epb41, Epb41l2, Epg5, Ephb2, Ephb3, Ephb6, Ephx1, Epm2a, Epm2aip1, Epn1, Epo, Epop, Eprs1, Eps15, Eps15l1, Eral1, Ercc1, Ercc2, Ercc3, Ercc4,
Ercc5, Ercc6, Ercc6l, Ercc8, Ergic1, Ergic2, Ergic3, Erh, Eri1, Eri2, Eri3, Erlec1, Erlin1, Erlin2, Erln, Ermp1, Ern1, Ero1b, Erp29, Errfi1, Esco2, Esf1, Espl1, Esrra, Esrrg,
Ess2, Esyt1, Esyt2, Etaa1, Etf1, Etfa, Etfb, Etfbkmt, Etfdh, Etfrf1, Etl4, Etnk1, Etnk2, Ets1, Etv3, Etv4, Etv5, Etv6, Eva1b, Evi2a, Evi2b, Evi5l, Ewsr1, Exd1, Exd2,
Exo1, Exo5, Exoc1, Exoc4, Exoc5, Exoc6b, Exoc7, Exog, Exosc1, Exosc10, Exosc2, Exosc4, Exosc5, Exosc7, Exosc8, Exosc9, Ext1, Ext2, Extl3, Eya2, Eya3, Ezh1, Ezh2, F11r, F2r,
F2rl3, F8, F8a, Fa2h, Faap100, Faap24, Fadd, Faf1, Faf2, Fahd1, Fahd2a, Faim, Fam107b, Fam110a, Fam111a, Fam114a2, Fam117a, Fam117b, Fam120b, Fam120c, Fam13b, Fam149b, Fam151b, Fam161a, Fam161b,
Fam162a, Fam168a, Fam168b, Fam171a2, Fam174c, Fam178b, Fam185a, Fam193a, Fam193b, Fam199x, Fam20b, Fam216a, Fam219a, Fam219b, Fam220a, Fam221a, Fam222a, Fam222b, Fam227a, Fam227b, Fam229b, Fam234a, Fam32a, Fam3a, Fam3c,
Fam50a, Fam53a, Fam53c, Fam72a, Fam76a, Fam76b, Fam78a, Fam89b, Fam8a1, Fam91a1, Fam98a, Fan1, Fancb, Fancc, Fancd2, Fancm, Far1, Farp2, Farsa, Farsb, Fas, Fasn, Fastk, Fastkd1, Fastkd2,
Fastkd3, Fastkd5, Fau, Fbf1, Fbh1, Fbrsl1, Fbxl14, Fbxl17, Fbxl18, Fbxl19, Fbxl20, Fbxl3, Fbxl4, Fbxl6, Fbxl8, Fbxl9, Fbxo10, Fbxo21, Fbxo24, Fbxo25, Fbxo28, Fbxo30, Fbxo31, Fbxo32, Fbxo33,
Fbxo36, Fbxo38, Fbxo42, Fbxo43, Fbxo45, Fbxo46, Fbxo47, Fbxo48, Fbxo5, Fbxo9, Fbxw11, Fbxw17, Fbxw2, Fbxw4, Fbxw7, Fbxw8, Fbxw9, Fcf1, Fcho1, Fcho2, Fchsd1, Fchsd2, Fcrl2, Fcsk, Fdft1,
Fdps, Fdx2, Fdxacb1, Fech, Fem1a, Fem1b, Fem1c, Fen1, Ferry3, Fgd3, Fgd6, Fgf4, Fgfr1, Fgfr1op2, Fgfrl1, Fggy, Fgl2, Fgr, Fh1, Fhad1, Fhip1b, Fhit, Fhod1, Fibp, Ficd,
Fig4, Fignl1, Fip1l1, Fis1, Fitm2, Fiz1, Fkbp15, Fkbp1a, Fkbp3, Fkbp4, Fkbp5, Fkbp7, Fkbp8, Fkbpl, Flad1, Flcn, Flna, Flnb, Flot1, Flt3l, Flvcr1, Flywch1, Fmc1, Fmnl3, Fmr1,
Fn3krp, Fnbp1, Fnbp4, Fndc1, Fndc11, Fnip2, Fnta, Fntb, Focad, Fos, Fosb, Fosl1, Foxa3, Foxf1, Foxj2, Foxj3, Foxk1, Foxk2, Foxm1, Foxn2, Foxn3, Foxo1, Foxo3, Foxo4, Foxp1,
Foxred1, Fpgs, Fpgt, Fra10ac1, Frg1, Frg2f1, Frmd5, Frmd6, Frrs1, Frs3, Fscn1, Fsip1, Fstl3, Fth1, Ftl1, Fto, Ftsj1, Ftsj3, Fubp1, Fubp3, Fuca2, Fundc1, Fundc2, Furin, Fus,
Fut7, Fut8, Fuz, Fv1, Fxr1, Fxr2, Fxyd5, Fyco1, Fyn, Fyttd1, Fzd3, Fzd7, Fzd9, Fzr1, G2e3, G3bp1, G6pc3, Gaa, Gabarapl2, Gabpa, Gabpb2, Gadd45a, Gadd45b, Gadd45g, Gak,
Gale, Galk1, Galk2, Galm, Galnt11, Galnt2, Galnt4, Galnt9, Galntl5, Galr3, Galt, Gan, Ganab, Ganc, Gapvd1, Gar1, Garin3, Garin5a, Garnl3, Gart, Gas2, Gata3, Gatad2a, Gatad2b, Gatb,
Gatc, Gatd1, Gatd3a, Gba1, Gbf1, Gbp4, Gbp5, Gbx2, Gca, Gcat, Gcc1, Gcc2, Gcdh, Gcfc2, Gch1, Gclc, Gclm, Gcn1, Gcnt1, Gdap2, Gde1, Gdi1, Gdi2, Gdpd1, Gdpd5,
Gdpgp1, Gemin2, Gemin4, Gemin5, Gemin6, Gemin7, Gemin8, Get1, Get3, Get4, Gfer, Gfm1, Gfm2, Gfod2, Gfpt1, Gfus, Gga1, Gga3, Ggct, Ggcx, Ggh, Ggnbp1, Ggnbp2, Ggt1, Ggt7,
Ggta1, Ghdc, Ghitm, Gid4, Gid8, Gigyf2, Gimap4, Gimap7, Gimap8, Gin1, Ginm1, Gins1, Gins2, Gins3, Gins4, Gipc1, Git1, Git2, Gk5, Gla, Glb1, Glb1l, Glcci1, Glce, Gle1,
Glg1, Glipr2, Glo1, Glod4, Glrx2, Glrx3, Glrx5, Gls, Gls2, Glt28d2, Glt8d1, Gltp, Glud1, Glyr1, Gm10643, Gm10715, Gm10717, Gm10719, Gm10720, Gm10722, Gm10762, Gm10778, Gm10941, Gm1110, Gm11168,
Gm11175, Gm14548, Gm16253, Gm20390, Gm20431, Gm20449, Gm20458, Gm20503, Gm20517, Gm20518, Gm20695, Gm21974, Gm21985, Gm21992, Gm26920, Gm26965, Gm27021, Gm27029, Gm28036, Gm28041, Gm28042, Gm28043, Gm28044, Gm28051, Gm28053,
Gm28308, Gm28557, Gm29394, Gm29427, Gm29609, Gm2a, Gm3336, Gm37240, Gm37988, Gm42688, Gm42878, Gm42957, Gm43552, Gm43720, Gm43738, Gm44503, Gm49342, Gm49486, Gm5113, Gm5148, Gm527, Gm5447, Gm5464, Gm5475, Gm5617,
Gm6658, Gm7008, Gm8369, Gm9776, Gm9903, Gm9949, Gm9958, Gmcl1, Gmds, Gmeb2, Gmfb, Gmfg, Gmnn, Gmppa, Gmppb, Gmpr2, Gmps, Gna11, Gna12, Gna13, Gnai2, Gnai3, Gnaq, Gnas, Gnb1
